Organism: Homo sapiens
Source: miEAA, miRPathDB GO Biological process mature

microRNAs (2):
hsa-miR-1-3p, hsa-miR-490-5p

microRNA set: positive regulation of release of sequestered calcium ion into cytosol
